Gene list: Pontocerebellar hypoplasia type 6
Species: Homo sapiens
Database: Enrichr library Rare Diseases AutoRIF Gene Lists
Set type: genes associated with a disease
Resource: https://amp.pharm.mssm.edu/geneshot/

Genes (9):
AARS1, FARS2, MSR1, PTGS1, PTGS2, RARS2, TSEN2, TSEN34, TSEN54
